Pathway Commons Protein-Protein Interactions
Organism: Homo sapiens
Source: Harmonizome
Protein-protein interactions from low-throughput or high-throughput studies aggregated by Pathway Commons from the following databases: Reactome, NCI Pathways, PhosphoSite, HumanCyc, HPRD, PANTHER, DIP, BioGRID, IntAct, BIND, Transfac, MiRTarBase, Drugbank, Recon X, Comparative Toxicogenomics Database, and KEGG

NT5DC1: NIF3L1, NRF1, SRM, UBA3, UBC, UCHL3
  5'-nucleotidase domain containing 1. While the exact function of the protein encoded by this gene is not known, it belongs to the 5'(3')-deoxyribonucleotidase family. [provided by RefSeq, May 2010] (NCBI Entrez Gene Database, 221294)
IMP4: APP, MPHOSPH10, NEDD8, SUMO1, UBC, ZBTB7B
  IMP4, U3 small nucleolar ribonucleoprotein. IMP4 forms a ternary complex with IMP3 (MIM 612980) and MPP10 (MPHOSPHO10; MIM 605503) that interacts with U3 small nucleolar RNA (snoRNA), which is required for the early cleavage steps in pre-rRNA processing (Granneman et al., 2003 [PubMed 12655004]).[supplied by OMIM, Aug 2009] (NCBI Entrez Gene Database, 92856)
FITM2: NRF1, UBC
  fat storage-inducing transmembrane protein 2. FIT2 belongs to an evolutionarily conserved family of proteins involved in fat storage (Kadereit et al., 2008 [PubMed 18160536]).[supplied by OMIM, May 2008] (NCBI Entrez Gene Database, 128486)
MEIOB: HECW2
  meiosis specific with OB domains.  (NCBI Entrez Gene Database, 254528)
ZFP2: CEBPE, PTPN12, UBC, ZDHHC17
  ZFP2 zinc finger protein.  (NCBI Entrez Gene Database, 80108)
WDFY2: HNF1A, HNF4A, NRF1, NUDC
  WD repeat and FYVE domain containing 2. This gene encodes a protein that contains two WD domains and an FYVE zinc finger region. The function of this gene is unknown. An alternatively spliced transcript variant of this gene may exist. [provided by RefSeq, Jul 2008] (NCBI Entrez Gene Database, 115825)
PXMP4: PEX19, UBC
  peroxisomal membrane protein 4, 24kDa.  (NCBI Entrez Gene Database, 11264)
ADAL: PPAT
  adenosine deaminase-like.  (NCBI Entrez Gene Database, 161823)
GBP3: MAP4K4, UBC
  guanylate binding protein 3. This gene encodes a member of the guanylate-binding protein (GBP) family. GBPs specifically bind guanine nucleotides (GMP, GDP, and GTP) and contain two of the three consensus motifs found in typical GTP-binding proteins. The encoded protein interacts with a member of the germinal center kinase family. [provided by RefSeq, Jul 2008] (NCBI Entrez Gene Database, 2635)
NEUROG1: CBFA2T2, CREBBP, RUNX1T1, SMAD1, TARBP2
  neurogenin 1.  (NCBI Entrez Gene Database, 4762)
VASH1: SVBP, NRF1
  vasohibin 1.  (NCBI Entrez Gene Database, 22846)
ENTPD7: E2F1, HNF4A, MAX, MYC
  ectonucleoside triphosphate diphosphohydrolase 7.  (NCBI Entrez Gene Database, 57089)
CHML: RAB1A, RAB3A, RAB5A, RAB6A, RABGGTB, UBC
  choroideremia-like (Rab escort protein 2). The product of the CHML gene supports geranylgeranylation of most Rab proteins and may substitute for REP-1 in tissues other than retina. CHML is localized close to the gene for Usher syndrome type II. [provided by RefSeq, Jul 2008] (NCBI Entrez Gene Database, 1122)
ZXDB: ELAVL1
  zinc finger, X-linked, duplicated B. The ZXDB gene is one of a pair of duplicated zinc finger genes on chromosome Xp11.21 (Greig et al., 1993 [PubMed 8268913]); see also ZXDA (MIM 300235).[supplied by OMIM, Jul 2010] (NCBI Entrez Gene Database, 158586)
BARHL1: MED7, TLE1, TLE2
  BarH-like homeobox 1.  (NCBI Entrez Gene Database, 56751)
VKORC1L1: ELAVL1, NRF1, UBC, VKORC1
  vitamin K epoxide reductase complex, subunit 1-like 1.  (NCBI Entrez Gene Database, 154807)
ZBTB26: CYP2W1, EIF6
  zinc finger and BTB domain containing 26.  (NCBI Entrez Gene Database, 57684)
LARS2: HNF4A, NEDD8, SUMO1, UBC, YWHAQ
  leucyl-tRNA synthetase 2, mitochondrial. This gene encodes a class 1 aminoacyl-tRNA synthetase, mitochondrial leucyl-tRNA synthetase. Each of the twenty aminoacyl-tRNA synthetases catalyzes the aminoacylation of a specific tRNA or tRNA isoaccepting family with the cognate amino acid. [provided by RefSeq, Jul 2008] (NCBI Entrez Gene Database, 23395)
PXMP2: PEX19, SIVA1, UBC
  peroxisomal membrane protein 2, 22kDa.  (NCBI Entrez Gene Database, 5827)
MEI1: NEDD8
  meiosis inhibitor 1.  (NCBI Entrez Gene Database, 150365)
CALML6: GCH1
  calmodulin-like 6.  (NCBI Entrez Gene Database, 163688)
NDUFB1: APP, EWSR1, HNF4A, NDUFA5
  NADH dehydrogenase (ubiquinone) 1 beta subcomplex, 1, 7kDa.  (NCBI Entrez Gene Database, 4707)
CXCR6: CXCL16, GRK6
  chemokine (C-X-C motif) receptor 6.  (NCBI Entrez Gene Database, 10663)
ARL17A: HNF1A, HNF4A, UBC
  ADP-ribosylation factor-like 17A.  (NCBI Entrez Gene Database, 51326)
RIPPLY3: MAX, MYC
  ripply transcriptional repressor 3.  (NCBI Entrez Gene Database, 53820)
MTHFSD: CUL2, NRF1, SEC23IP, TP53, TP63, TP73
  methenyltetrahydrofolate synthetase domain containing.  (NCBI Entrez Gene Database, 64779)
NT5DC3: ELAVL1, TNF
  5'-nucleotidase domain containing 3.  (NCBI Entrez Gene Database, 51559)
LRRC3: NCK1, UBC
  leucine rich repeat containing 3.  (NCBI Entrez Gene Database, 81543)
GPHA2: GPHB5
  glycoprotein hormone alpha 2. GPHA2 is a cystine knot-forming polypeptide and a subunit of the dimeric glycoprotein hormone family (Hsu et al., 2002 [PubMed 12089349]).[supplied by OMIM, Mar 2008] (NCBI Entrez Gene Database, 170589)
HOMEZ: DGCR6, DVL3, HOXC8, SUMO2, UBC
  homeobox and leucine zipper encoding.  (NCBI Entrez Gene Database, 57594)
